Human polyomavirus 6 small T antigen
Homo sapiens, Enrichr library Virus-Host PPI P-HIPSTer 2020

Set type: human proteins that interact, or are predicted to interact, with a virus or viral protein
Resource: http://phipster.org/

Genes (14):
- HSPA5 (heat shock protein family A (Hsp70) member 5)
- PPP2R1B (protein phosphatase 2 scaffold subunit Abeta)
- PPP2R1A (protein phosphatase 2 scaffold subunit Aalpha)
- HSPA4 (heat shock protein family A (Hsp70) member 4)
- BAG3 (BAG cochaperone 3)
- COPB1 (coat protein complex I subunit beta 1)
- EP300 (EP300 lysine acetyltransferase)
- APP (amyloid beta precursor protein)
- YWHAZ (tyrosine 3-monooxygenase/tryptophan 5-monooxygenase activation protein zeta)
- RB1 (RB transcriptional corepressor 1)
- HSPA8 (heat shock protein family A (Hsp70) member 8)
- EGFR (epidermal growth factor receptor)
- STAT1 (signal transducer and activator of transcription 1)
- UBD (ubiquitin like modifier D)
